Organism: Homo sapiens
Source: Harmonizome dataset DISEASES Text-mining Gene-Disease Association Evidence Scores 2025
Set type: disease
Association: gene-disease associations from automated text-mining of biomedical literature
Measurement: association by text-mining

Genes (115):
DICER1, KBTBD4, FOXR2, SYP, SMARCB1, DROSHA, PDE4DIP, SHH, CRX, DGCR8, MYCN, SAG, OLIG2, GFAP, TP53, PTPRS, AFP, ALPP, OR4C12, ENO2, MYC, NF1, SMARCA4, ASMT, CD99,
MN1, EWSR1, LIN28A, RBP3, ATRX, CD99L2, H3-3A, IDH1, KIAA1549, OTX2, MYBL1, TTYH1, MGMT, CHGA, TERT, RB1, PTCH1, PCDHGA3, NUTM1, CTNNB1, RELA, BRAF, POU4F2, SIAH3, PLAGL2,
PATZ1, RBFOX3, VGLL2, TARBP1, PTEN, RUNDC3A, SCGN, EGFR, PHOX2B, EZHIP, CDKN2A, H3-3B, NFIB, SUFU, XPO5, PRR23A, PRAME, ANKRD36C, LIPN, TYR, MYOG, PDGFRA, INTS13, NF2, SALL4,
IDH2, SOX2, NES, TLE1, SMARCE1, CCNB3, PDE4D, SOX10, CADPS, H3C3, ANKRD36, PPP6C, H3C12, NHLH1, YAP1, PRDM6, RGS16, PAX3, CDKN2C, CCND1, WT1, RLBP1, HINFP, TUBB3, POU5F1,
HOXD13, MTOR, RFX3, MUTYH, KRT75, GLI2, CHRDL2, SNCAIP, TACC1, H3C2, RHO, GPC2, MYB, PIK3CA, CIC

Gene set: Pineoblastoma
A pineal gland neoplasm located_in the brain. (Human Disease Ontology, DOID_1664)
